Organism: Homo sapiens
Source: DisGeNET, all sources
Class: Congenital Abnormality

Score 0.3 or more (1):
SLBP

Score 0.1 to 0.3 (25):
- COL2A1 (collagen type II alpha 1 chain)
- COL4A1 (collagen type IV alpha 1 chain)
- COX7B (cytochrome c oxidase subunit 7B)
- DAG1 (dystroglycan 1)
- FKTN (fukutin)
- FOXE3 (forkhead box E3)
- FLNB (filamin B)
- HCCS (holocytochrome c synthase)
- KIF11 (kinesin family member 11)
- NDP (norrin cystine knot growth factor NDP)
- PDE6D (phosphodiesterase 6D)
- FZD4 (frizzled class receptor 4)
- LARGE1 (LARGE xylosyl- and glucuronyltransferase 1)
- RXYLT1 (ribitol xylosyltransferase 1)
- POMT1 (protein O-mannosyltransferase 1)
- B4GAT1 (beta-1,4-glucuronyltransferase 1)
- PRSS23 (serine protease 23)
- POMT2 (protein O-mannosyltransferase 2)
- NDUFB11 (NADH:ubiquinone oxidoreductase subunit B11)
- POMGNT1 (protein O-linked mannose N-acetylglucosaminyltransferase 1 (beta 1,2-))
- FKRP (fukutin related protein)
- POMK (protein O-mannose kinase)
- POMGNT2 (protein O-linked mannose N-acetylglucosaminyltransferase 2 (beta 1,4-))
- B3GALNT2 (beta-1,3-N-acetylgalactosaminyltransferase 2)
- CRPPA (CDP-L-ribitol pyrophosphorylase A)

Score below 0.1, mostly text-mined (8):
- NR2E3 (nuclear receptor subfamily 2 group E member 3)
- CLTA (clathrin light chain A)
- GUCY2D (guanylate cyclase 2D, retinal)
- LEP (leptin)
- PTPRC (protein tyrosine phosphatase receptor type C)
- VEGFA (vascular endothelial growth factor A)
- MPDZ (multiple PDZ domain crumbs cell polarity complex component)
- TSPAN12 (tetraspanin 12)

Disease: Retinal Dysplasia
UMLS: C0035313
